Gene list: GOBP_REGULATION_OF_DOUBLE_STRAND_BREAK_REPAIR_VIA_NONHOMOLOGOUS_END_JOINING
Species: Homo sapiens
Database: MSigDB 2026.2.Hs, GO biological process
Description: regulation of double-strand break repair via nonhomologous end joining
Exact source: GO:2001032

Members (27):
FH KMT5B MRE11 KDM4D WRAP53 HMGA2 SHLD1 SETMAR SHLD2 TOP2B KMT5C MAD2L2 POT1 AUNIP SHLD3 CYREN RIF1 MRNIP NUDT16L1 HSF1 USP51 PNKP TFIP11 PARP3 PRKDC
ERCC6 SMCHD1
